# Post-traumatic epilepsy

Organism: Homo sapiens
Source: Enrichr library Rare Diseases GeneRIF ARCHS4 Predictions
Set type: genes associated with a disease
Resource: https://www.ncbi.nlm.nih.gov/gene/about-generif

Genes (200):
B3GAT1, PPP3R1, ATN1, TUBB4A, ATP2B3, NPTXR, PLAUR, SPTAN1, RIMS3, DNAJC6, PKD1, SOD2, SLC17A7, TP53INP2, KCNC1, FBXL16, CAMKK2, SCN1B, TPPP, FAM168A, IQSEC2, MRAS, CTSD, RAB5C, EHD1,
SPTBN4, LGI3, KCNJ9, DNAJB2, PNMA8B, RAB6B, ASPNAT, PLEKHB1, PI4KA, ACAP3, TNIP1, MAP1A, BSN, CALM3, ARHGAP31, PHLDB1, ARHGEF11, PDE4A, MAP1LC3A, RP11-295K3.1, SLC6A17, TMEM63B, KIFC3, DNAJC5, DLG4,
IDS, PCDHGC5, RASGRF1, KIF3C, SPHK1, MTURN, DAGLA, PRNP, NCS1, CLIP2, GRINA, TOLLIP, TMEM127, TPCN1, DNM1, CAMK2B, GAS7, CPLX2, AK5, ATP2B2, LMNA, NCDN, ICAM1, SNAP25, SLC1A2,
VAMP2, TMEM151B, TEF, CHN1, APLP1, CPLX1, NDRG2, SNAP91, RAB3A, STXBP1, DKK3, SLC22A17, MAPRE3, SYT1, RNH1, CAMK2A, CTSZ, MAP4, EPB41L3, SLC8A2, GPR84, PFKFB3, BCL2L2, DIRAS2, SYN2,
PRKAR1B, PLEKHM2, ATP1A3, LILRB4, TOM1, FAM163B, SCD5, CEND1, GRN, KLC2, SYN1, IER3, SLC12A5, THRA, CNTNAP1, SPRYD3, MAPK8IP1, UNC5A, FGF1, PIP5K1C, MTSS2, DLGAP1, HPCAL1, SNPH, SFXN3,
EPB41L1, SV2B, GABBR1, SNCB, AGAP3, CAMTA2, CLSTN3, ABR, GABRD, AGAP2, CLPTM1, SYNGR1, PACSIN1, ARL8A, KIF5A, KIAA0513, FAIM2, KIF1A, RPH3A, GNAO1, MAP3K10, TSPAN4, CTIF, NUCB1, DCTN1,
RALGDS, HPCAL4, SIRPA, NRXN2, ATP6V0A1, NACC2, LAMP1, RP5-1187M17.10, AMPD3, FAM20C, TOM1L2, MAPK8IP2, SYP, PHYHIP, ATP6AP1, IGSF8, NAPB, TMEM59L, PPARD, STX1B, CLIP3, CST3, STX1A, PITPNM3, PPP2R5B,
SEPTIN5, IRAK2, NXPH3, PPP2R2C, LMTK3, ADGRB2, GRIN1, BRSK1, LYNX1, NDRG4, WBP2, HCN2, GDI1, ABCA2, NFASC, PSAP, RUSC2, PSD, NGEF, PLD3, MYO5A, KCNA2, CADM3, ZFYVE28, SLC6A1
